Phenotype: HbS hemoglobin
Species: Homo sapiens
Database: Human Phenotype Ontology gene annotations
Description: Presence of an abnormal type of hemoglobin characterized by the substitution of a glutamic acid residue at position 7 following the initial methionine residue by a valine (the mutation causative of sickle cell disease). The mutation promotes the polymerization of the HbS under conditions of low oxygen concentration. HbS can be identified by multiple methodologies including hemoglobin electrophoresis and high-performance liquid chromatography.
Identifier: HP:0045047
Synonyms: HbS haemoglobin
Parent terms: is a Abnormal hemoglobin

Genes with this phenotype in their diseases (5):
- BCL11A (BCL11 transcription factor A): Hereditary persistence of fetal hemoglobin-sickle cell disease syndrome (ORPHA:251380, frequent)
- HBB (hemoglobin subunit beta): Hemoglobin D disease (ORPHA:90039, occasional); Hereditary persistence of fetal hemoglobin-sickle cell disease syndrome (ORPHA:251380, frequent)
- HBG1 (hemoglobin subunit gamma 1): Hereditary persistence of fetal hemoglobin-sickle cell disease syndrome (ORPHA:251380, frequent)
- HBG2 (hemoglobin subunit gamma 2): Hereditary persistence of fetal hemoglobin-sickle cell disease syndrome (ORPHA:251380, frequent)
- KLF1 (KLF transcription factor 1): Hereditary persistence of fetal hemoglobin-sickle cell disease syndrome (ORPHA:251380, frequent)
